GO term: muscle cell projection membrane
Species: Rattus norvegicus
Database: Gene Ontology annotations
Description: The portion of the plasma membrane surrounding a muscle cell projection.
Identifier: GO:0036195
Parent terms: is a cell projection membrane; part of muscle cell projection
Aspect: cellular component
Evidence codes: IBA biological aspect of ancestor; ISO sequence orthology

Genes annotated directly (3):
- Arpc1a (actin related protein 2/3 complex, subunit 1A): located in, ISO
- Arpc2 (actin related protein 2/3 complex, subunit 2): located in, ISO
- Plekho1 (pleckstrin homology domain containing O1): is active in, IBA | located in, ISO
